Bovine respiratory syncytial virus (strain 391-2): curated Gene Ontology annotations
Source: UniProt-GOA
Evidence codes: ISS sequence or structural similarity

host cell Golgi membrane (cellular component, GO:0044178)
- SH (Small hydrophobic protein): located in, ISS

host cell cytoplasm (cellular component, GO:0030430)
- N (Nucleoprotein): located in, ISS

host cell endoplasmic reticulum membrane (cellular component, GO:0044167)
- SH: located in, ISS

host cell plasma membrane (cellular component, GO:0020002)
- SH: located in, ISS

virion membrane (cellular component, GO:0055036)
- SH: located in, ISS
